Neurotransmitter release (NT rele)
Therapeutic Target Database, clinical trial target



Drugs by highest clinical status
Phase 2: TN-871 (modulator)
